Organism: Schizosaccharomyces pombe
Source: PomBase single-locus phenotype annotations

Genes whose perturbation gives this phenotype (37):
- mdb1 (BRCT domain protein Mdb1): mdb1delta (deletion, cell growth assay) PMID:24806815; mdb1delta (deletion, microscopy) PMID:24806815
- rox3 (mediator complex subunit Med19): rox3delta (deletion, cell growth assay) PMID:23050226
- iec3 (Ino80 complex subunit Iec3): iec3delta (deletion, cell growth assay) PMID:37445861
- ies4 (Ino80 complex subunit Ies4): ies4delta (deletion, cell growth assay) PMID:37445861
- rpn11 (proteasome regulatory particle lid subunit RPN11): rpn11+ (wild_type, Overexpression, cell growth assay) PMID:7642144
- lsd2 (histone demethylase SWIRM2): lsd2-ao (amino_acid_mutation, Not assayed or wild type, cell growth assay) PMID:23260662
- asp1 (inositol hexakisphosphate kinase/inositol pyrophosphate synthase): asp1-H397A (amino_acid_mutation, Not assayed or wild type, cell growth assay) PMID:25254656
- nts1 (protein Nts1): nts1delta (deletion, cell growth assay) PMID:25002536
- amo1 (nuclear rim protein Amo1): amo1delta (deletion, cell growth assay) PMID:15797925
- htb1 (histone H2B Htb1): htb1-D50N (amino_acid_mutation, Not assayed or wild type, cell growth assay) PMID:38718864; htb1-E75Q (amino_acid_mutation, Not assayed or wild type, cell growth assay) PMID:38718864; htb1-Q46E (amino_acid_mutation, Not assayed or wild type, cell growth assay) PMID:38718864; 1 more
- dnm1 (dynamin-related GTPase Dnm1): dnm1delta (deletion, cell growth assay) PMID:19373772
- moe1 (translation initiation factor eIF3d): moe1delta (deletion, cell growth assay) PMID:11121040
- dam1 (DASH complex subunit Dam1): dam1-S143D (amino_acid_mutation, Not assayed or wild type, cell growth assay) PMID:22375062; dam1-S143A (amino_acid_mutation, Not assayed or wild type, cell growth assay) PMID:22375062; dam1-A8-ts (amino_acid_mutation, Not assayed or wild type, cell growth assay) PMID:18262494; 2 more
- ies2 (Ino80 complex subunit Ies2): ies2delta (deletion, cell growth assay) PMID:37445861
- rst2 (DNA-binding transcription factor, glucose starvation sensing, Rst2): rst2delta (deletion, cell growth assay) PMID:37052630; rst2delta (deletion, cell growth assay) PMID:41984257
- cut7 (kinesin-5 family plus-end directed microtubule motor, bimC subfamily Cut7): cut7-T1011A (amino_acid_mutation, Not assayed or wild type, cell growth assay) PMID:26258632
- tfs1 (transcription elongation factor Tfs1): tfs1delta (deletion, cell growth assay) PMID:37052630; tfs1delta (deletion, cell growth assay) PMID:41984257
- swi3 (replication fork protection complex subunit Swi3): swi3-E39 (amino_acid_mutation, Not assayed or wild type, cell growth assay) PMID:20967229; swi3-E31 (amino_acid_mutation, Not assayed or wild type, cell growth assay) PMID:20967229
- nda3 (beta-1 tubulin): ben1- (unknown, Not assayed or wild type, cell growth assay) PMID:6887245; ben1- (unknown, Not assayed or wild type, cell growth assay) PMID:7003311; nda3-TB101 (amino_acid_mutation, Not assayed or wild type, cell growth assay) PMID:33925026
- ght5 (plasma membrane high-affinity glucose/fructose:proton symporter Ght5): ght5delta (deletion, microscopy) PMID:35286199
- nht1 (Ino80 complex HMG box subunit Nht1): nht1delta (deletion, cell growth assay) PMID:37445861
- yox1 (MBF complex corepressor Yox1): yox1delta (deletion, cell growth assay) PMID:37445861
- klp6 (kinesin-8 family plus-end directed microtubule motor Klp6): klp6delta (deletion, competitive growth assay) PMID:20537132; klp6delta (deletion, cell growth assay) PMID:11739790; klp6delta (deletion, cell growth assay) PMID:33925026; 5 more
- ndc80 (protein Ndc80): ndc80-R137N (amino_acid_mutation, Not assayed or wild type, cell growth assay) PMID:27738016; ndc80-R523L (amino_acid_mutation, Not assayed or wild type, cell growth assay) PMID:27738016; ndc80-P431L (amino_acid_mutation, Not assayed or wild type, cell growth assay) PMID:27738016
- moc3 (DNA-binding transcription factor Moc3): moc3delta (deletion, cell growth assay) PMID:16273369; moc3delta (deletion, cell growth assay) PMID:37052630
- mad3 (mitotic spindle checkpoint protein Mad3): mad3delta (deletion, cell growth assay) PMID:11909965
- ccr4 (CCR4-Not complex subunit Ccr4): ccr4delta (deletion, cell growth assay) PMID:37445861
- ppx1 (exopolyphosphatase): ppx1delta (deletion, cell growth assay) PMID:37445861
- int6 (translation initiation factor): int6delta (deletion, cell growth assay) PMID:11121040
- kap113 (karyopherin/importin beta family nuclear import signal receptor Kap113): kap113delta (deletion, competitive growth assay) PMID:20537132; kap113delta (deletion, cell growth assay) PMID:15116432; kap113delta (deletion, cell growth assay) PMID:22268381
- pmd1 (leptomycin transmembrane transporter Pmd1): pmd1delta (deletion, cell growth assay) PMID:37445861
- swr1 (Swr1 complex histone chaperone module subunit, SNF2 family ATP-dependent chromatin remodeller Swr1): swr1delta (deletion, cell growth assay) PMID:26510788
- mug70 (protein mug70): mug70delta (deletion, cell growth assay) PMID:15797925
- alp7 (kinetochore-associated protein Alp7): alp7-LA6 (amino_acid_mutation, Not assayed or wild type, cell growth assay) PMID:25472718; alp7-delta369-429 (partial_amino_acid_deletion, Not assayed or wild type, cell growth assay) PMID:25472718
- msc1 (Swr1 complex histone demethylase subunit Msc1): msc1delta (deletion, cell growth assay) PMID:26510788
- mca1 (transcription factor): mca1delta (deletion, cell growth assay) PMID:37052630; mca1delta (deletion, cell growth assay) PMID:41984257
- klp5 (kinesin-8 family plus-end directed microtubule motor Klp5): klp5-del (other, Not assayed or wild type, cell growth assay) PMID:27738016; klp5-Q582P (amino_acid_mutation, Not assayed or wild type, cell growth assay) PMID:31427431; klp5-E575P (amino_acid_mutation, Not assayed or wild type, cell growth assay) PMID:31427431; 5 more

Phenotype: resistance to thiabendazole
An increased chemical resistance phenotype observed in the vegetative growth phase of the life cycle in which cells grow in the presence of a higher concentration of thiabendazole than normal.
Identifier: FYPO:0000069
Synonyms: resistance to TBZ; resistance to thiabendazole during vegetative growth; resistant to TBZ; resistant to thiabendazole
Parent terms: is a increased resistance to chemical during vegetative growth
